positive regulation of lamellipodium assembly (GO:0010592)
Homo sapiens, miEAA, GO Annotations indirect mature

microRNAs (794):
hsa-miR-6852-5p, hsa-miR-5088-5p, hsa-miR-203a-3p, hsa-miR-6833-5p, hsa-miR-6500-3p, hsa-miR-516b-3p, hsa-let-7a-2-3p, hsa-miR-8059, hsa-miR-8064, hsa-miR-219b-3p, hsa-miR-4732-3p, hsa-miR-374a-3p, hsa-miR-4789-3p, hsa-miR-192-5p, hsa-miR-16-5p, hsa-miR-378a-5p, hsa-miR-2115-3p, hsa-miR-6778-5p, hsa-miR-6501-3p, hsa-miR-3129-3p, hsa-miR-375-3p, hsa-miR-193a-3p, hsa-miR-216a-3p, hsa-miR-6791-3p, hsa-miR-5189-5p,
hsa-miR-523-5p, hsa-miR-513a-5p, hsa-miR-545-5p, hsa-miR-4424, hsa-miR-520c-5p, hsa-miR-422a, hsa-miR-24-3p, hsa-miR-4483, hsa-miR-3689a-3p, hsa-miR-4514, hsa-miR-6784-3p, hsa-miR-5584-5p, hsa-miR-4796-3p, hsa-miR-548as-3p, hsa-miR-548a-3p, hsa-miR-544a, hsa-miR-3688-3p, hsa-miR-7162-3p, hsa-miR-7157-5p, hsa-miR-542-3p, hsa-miR-6769b-5p, hsa-miR-128-3p, hsa-miR-4749-5p, hsa-miR-298, hsa-miR-1178-5p,
hsa-miR-3919, hsa-miR-103a-3p, hsa-miR-1260b, hsa-miR-6722-3p, hsa-miR-4493, hsa-miR-6809-5p, hsa-miR-412-3p, hsa-miR-6876-5p, hsa-miR-7853-5p, hsa-miR-4264, hsa-miR-6126, hsa-miR-4756-5p, hsa-miR-4763-3p, hsa-miR-6832-5p, hsa-miR-6841-3p, hsa-miR-3127-5p, hsa-miR-7-5p, hsa-miR-4717-5p, hsa-miR-4265, hsa-miR-15b-5p, hsa-miR-6891-5p, hsa-miR-940, hsa-miR-6809-3p, hsa-miR-23b-5p, hsa-miR-5582-3p,
hsa-miR-3167, hsa-miR-6727-3p, hsa-miR-18b-5p, hsa-miR-6882-5p, hsa-miR-3668, hsa-miR-520a-3p, hsa-miR-520c-3p, hsa-miR-6828-5p, hsa-miR-122b-3p, hsa-miR-4685-5p, hsa-miR-3652, hsa-miR-302e, hsa-miR-4487, hsa-miR-136-5p, hsa-miR-563, hsa-miR-374a-5p, hsa-miR-4529-5p, hsa-miR-4477a, hsa-miR-518e-5p, hsa-miR-490-3p, hsa-miR-8084, hsa-miR-380-5p, hsa-miR-6877-3p, hsa-miR-4696, hsa-miR-376a-3p,
hsa-miR-6083, hsa-miR-216b-3p, hsa-miR-875-3p, hsa-miR-492, hsa-miR-8069, hsa-miR-5692b, hsa-miR-3972, hsa-miR-6750-5p, hsa-miR-302b-3p, hsa-miR-329-3p, hsa-miR-134-3p, hsa-miR-6783-3p, hsa-miR-3913-5p, hsa-miR-2117, hsa-miR-4305, hsa-miR-4267, hsa-miR-6873-5p, hsa-miR-8085, hsa-miR-411-5p, hsa-miR-502-3p, hsa-miR-381-3p, hsa-miR-6856-5p, hsa-miR-1273h-5p, hsa-miR-548ba, hsa-miR-5580-3p,
hsa-miR-6738-5p, hsa-miR-1178-3p, hsa-miR-6821-3p, hsa-miR-548aa, hsa-miR-4296, hsa-miR-4535, hsa-miR-8076, hsa-miR-6758-5p, hsa-miR-6878-3p, hsa-miR-4434, hsa-miR-539-5p, hsa-miR-5704, hsa-miR-30d-5p, hsa-miR-6719-3p, hsa-miR-223-5p, hsa-miR-4753-3p, hsa-miR-520e-3p, hsa-miR-1207-3p, hsa-miR-5582-5p, hsa-miR-4723-3p, hsa-miR-4777-5p, hsa-miR-5007-3p, hsa-miR-6072, hsa-miR-6871-5p, hsa-miR-4692,
hsa-miR-4735-5p, hsa-miR-16-1-3p, hsa-miR-4768-3p, hsa-miR-599, hsa-miR-145-5p, hsa-miR-6771-3p, hsa-miR-512-3p, hsa-miR-490-5p, hsa-miR-5194, hsa-miR-548e-5p, hsa-miR-3188, hsa-miR-381-5p, hsa-miR-4269, hsa-miR-143-5p, hsa-miR-24-1-5p, hsa-miR-574-3p, hsa-miR-624-3p, hsa-miR-208b-5p, hsa-miR-372-5p, hsa-miR-548at-3p, hsa-miR-3976, hsa-miR-593-3p, hsa-miR-124-3p, hsa-miR-135b-3p, hsa-miR-4441,
hsa-miR-519c-5p, hsa-miR-5572, hsa-miR-548ag, hsa-miR-6726-5p, hsa-miR-3162-5p, hsa-miR-10b-5p, hsa-miR-423-5p, hsa-miR-1976, hsa-miR-133a-5p, hsa-miR-3619-5p, hsa-miR-655-5p, hsa-miR-3152-5p, hsa-miR-640, hsa-miR-1343-3p, hsa-miR-548t-3p, hsa-miR-4695-5p, hsa-miR-4322, hsa-miR-1908-5p, hsa-miR-6823-5p, hsa-miR-155-5p, hsa-miR-3667-3p, hsa-miR-6792-5p, hsa-miR-339-3p, hsa-miR-3663-5p, hsa-miR-4537,
hsa-miR-4279, hsa-miR-3183, hsa-miR-23a-3p, hsa-miR-665, hsa-miR-297, hsa-miR-6829-3p, hsa-miR-20b-5p, hsa-miR-4283, hsa-miR-671-5p, hsa-miR-4707-5p, hsa-miR-216a-5p, hsa-miR-6740-3p, hsa-miR-520b-3p, hsa-miR-4304, hsa-miR-15a-5p, hsa-miR-3613-3p, hsa-miR-511-3p, hsa-miR-548f-3p, hsa-miR-586, hsa-miR-939-3p, hsa-miR-876-5p, hsa-miR-20a-3p, hsa-miR-6884-5p, hsa-miR-3910, hsa-miR-4713-5p,
hsa-let-7a-5p, hsa-miR-626, hsa-miR-3150a-3p, hsa-miR-650, hsa-miR-6763-5p, hsa-miR-6780a-5p, hsa-miR-4255, hsa-miR-455-5p, hsa-miR-6814-5p, hsa-miR-215-5p, hsa-miR-126-3p, hsa-miR-6734-3p, hsa-miR-330-3p, hsa-miR-6878-5p, hsa-miR-373-3p, hsa-miR-26b-5p, hsa-miR-1207-5p, hsa-miR-877-3p, hsa-miR-942-5p, hsa-miR-652-3p, hsa-miR-4638-5p, hsa-miR-424-5p, hsa-miR-4799-5p, hsa-miR-4452, hsa-miR-6872-3p,
hsa-miR-195-3p, hsa-miR-338-5p, hsa-miR-6808-5p, hsa-miR-582-5p, hsa-miR-137-3p, hsa-miR-185-5p, hsa-miR-6088, hsa-miR-4691-5p, hsa-miR-450a-1-3p, hsa-miR-5589-5p, hsa-miR-6760-5p, hsa-miR-5583-5p, hsa-miR-4310, hsa-miR-148b-3p, hsa-miR-4708-5p, hsa-miR-603, hsa-miR-518d-5p, hsa-miR-486-5p, hsa-miR-5006-5p, hsa-miR-15a-3p, hsa-miR-5008-5p, hsa-miR-576-3p, hsa-miR-6810-5p, hsa-miR-4476, hsa-miR-3074-3p,
hsa-miR-6751-3p, hsa-miR-93-3p, hsa-miR-425-5p, hsa-miR-96-3p, hsa-miR-1295a, hsa-miR-6086, hsa-miR-6759-3p, hsa-miR-2467-5p, hsa-miR-3180-5p, hsa-miR-299-3p, hsa-miR-7-1-3p, hsa-miR-616-5p, hsa-miR-3187-3p, hsa-miR-8062, hsa-miR-655-3p, hsa-miR-4284, hsa-miR-4731-5p, hsa-miR-548ap-3p, hsa-miR-101-3p, hsa-miR-362-3p, hsa-miR-4775, hsa-miR-4786-5p, hsa-miR-3610, hsa-miR-4722-3p, hsa-miR-4314,
hsa-miR-328-3p, hsa-miR-3122, hsa-miR-4478, hsa-miR-1238-3p, hsa-miR-1915-5p, hsa-miR-544b, hsa-miR-374b-5p, hsa-miR-3681-3p, hsa-miR-6837-5p, hsa-miR-548e-3p, hsa-miR-6766-5p, hsa-miR-920, hsa-miR-3664-3p, hsa-miR-1913, hsa-miR-6745, hsa-miR-99a-3p, hsa-miR-548ay-3p, hsa-miR-4531, hsa-miR-6807-5p, hsa-miR-3615, hsa-miR-1285-3p, hsa-miR-377-5p, hsa-miR-3184-5p, hsa-miR-6822-5p, hsa-miR-6813-5p,
hsa-miR-8485, hsa-miR-3163, hsa-miR-6846-5p, hsa-miR-6504-3p, hsa-miR-106b-5p, hsa-miR-6867-5p, hsa-miR-383-5p, hsa-miR-9500, hsa-miR-324-3p, hsa-miR-150-5p, hsa-miR-218-5p, hsa-miR-101-5p, hsa-miR-3934-5p, hsa-miR-1-3p, hsa-miR-4705, hsa-miR-6506-5p, hsa-miR-7851-3p, hsa-miR-1247-3p, hsa-miR-6834-5p, hsa-miR-326, hsa-miR-340-5p, hsa-miR-29a-3p, hsa-miR-345-5p, hsa-miR-612, hsa-miR-222-3p,
hsa-miR-3944-5p, hsa-miR-520a-5p, hsa-miR-4736, hsa-miR-6513-3p, hsa-miR-3689b-3p, hsa-miR-214-3p, hsa-miR-221-3p, hsa-miR-24-2-5p, hsa-miR-93-5p, hsa-miR-519b-5p, hsa-miR-568, hsa-miR-5692c, hsa-miR-144-3p, hsa-miR-148a-3p, hsa-miR-3126-5p, hsa-miR-6860, hsa-miR-4694-5p, hsa-miR-30b-5p, hsa-miR-6715b-5p, hsa-miR-146a-5p, hsa-miR-302f, hsa-miR-30e-5p, hsa-miR-6867-3p, hsa-miR-149-3p, hsa-miR-5692a,
hsa-miR-19a-3p, hsa-miR-6883-5p, hsa-miR-5001-5p, hsa-miR-3975, hsa-miR-3165, hsa-miR-4793-5p, hsa-miR-4659a-3p, hsa-miR-526b-3p, hsa-miR-1228-5p, hsa-miR-4286, hsa-miR-3665, hsa-miR-92a-3p, hsa-miR-3611, hsa-miR-6089, hsa-miR-5703, hsa-miR-3658, hsa-miR-3161, hsa-miR-2278, hsa-miR-516a-3p, hsa-miR-1224-3p, hsa-miR-6843-3p, hsa-miR-505-5p, hsa-miR-758-5p, hsa-miR-122-5p, hsa-miR-371b-5p,
hsa-miR-6788-5p, hsa-miR-6130, hsa-miR-4491, hsa-miR-6129, hsa-miR-4512, hsa-miR-4657, hsa-miR-4645-5p, hsa-miR-485-5p, hsa-miR-4260, hsa-miR-4300, hsa-miR-18a-3p, hsa-miR-3155a, hsa-miR-6819-3p, hsa-miR-3158-5p, hsa-miR-5003-3p, hsa-miR-450b-3p, hsa-miR-1321, hsa-miR-3155b, hsa-miR-20a-5p, hsa-miR-1277-5p, hsa-miR-331-3p, hsa-miR-4690-5p, hsa-miR-6810-3p, hsa-miR-302a-5p, hsa-miR-218-1-3p,
hsa-miR-30c-1-3p, hsa-miR-1909-3p, hsa-miR-455-3p, hsa-miR-3914, hsa-miR-548ai, hsa-miR-4270, hsa-miR-6893-5p, hsa-miR-7162-5p, hsa-miR-3941, hsa-miR-192-3p, hsa-miR-200c-3p, hsa-miR-663a, hsa-miR-4757-5p, hsa-miR-4524b-5p, hsa-miR-3190-3p, hsa-miR-646, hsa-miR-1914-3p, hsa-miR-3180-3p, hsa-miR-2681-5p, hsa-miR-3686, hsa-miR-335-3p, hsa-miR-3924, hsa-miR-489-3p, hsa-miR-3934-3p, hsa-miR-6793-3p,
hsa-miR-4747-5p, hsa-miR-224-5p, hsa-miR-4649-3p, hsa-miR-4307, hsa-miR-125a-3p, hsa-miR-3140-5p, hsa-miR-1827, hsa-miR-6134, hsa-miR-466, hsa-miR-373-5p, hsa-miR-4659b-3p, hsa-miR-5000-5p, hsa-miR-584-3p, hsa-miR-23a-5p, hsa-miR-212-3p, hsa-miR-25-5p, hsa-miR-6754-3p, hsa-miR-139-5p, hsa-miR-548t-5p, hsa-miR-6748-5p, hsa-miR-4277, hsa-miR-885-5p, hsa-miR-670-3p, hsa-miR-4789-5p, hsa-miR-6499-3p,
hsa-miR-6756-5p, hsa-miR-4778-3p, hsa-miR-3614-5p, hsa-miR-651-3p, hsa-miR-6127, hsa-miR-5787, hsa-miR-2110, hsa-miR-6769b-3p, hsa-miR-6785-5p, hsa-miR-22-3p, hsa-miR-183-3p, hsa-miR-541-3p, hsa-miR-30b-3p, hsa-miR-7151-3p, hsa-miR-4324, hsa-miR-5196-5p, hsa-miR-300, hsa-miR-6792-3p, hsa-miR-484, hsa-miR-4258, hsa-miR-3622b-5p, hsa-miR-4802-3p, hsa-miR-302a-3p, hsa-miR-760, hsa-miR-1910-3p,
hsa-miR-374c-5p, hsa-miR-4465, hsa-miR-3140-3p, hsa-miR-4485-5p, hsa-miR-620, hsa-miR-498-5p, hsa-miR-502-5p, hsa-miR-4720-3p, hsa-miR-4653-3p, hsa-miR-7106-5p, hsa-miR-194-5p, hsa-miR-21-5p, hsa-miR-193b-3p, hsa-miR-6838-5p, hsa-miR-17-3p, hsa-miR-4311, hsa-miR-142-5p, hsa-miR-762, hsa-miR-4254, hsa-miR-4769-5p, hsa-miR-1281, hsa-miR-548ah-5p, hsa-miR-608, hsa-miR-335-5p, hsa-miR-1343-5p,
hsa-miR-4518, hsa-miR-369-3p, hsa-miR-3675-3p, hsa-miR-1293, hsa-miR-6734-5p, hsa-miR-6895-3p, hsa-miR-6805-5p, hsa-miR-6728-5p, hsa-miR-6825-3p, hsa-miR-570-5p, hsa-miR-4648, hsa-miR-6849-3p, hsa-miR-6801-5p, hsa-miR-1260a, hsa-miR-6778-3p, hsa-miR-4486, hsa-miR-30c-5p, hsa-miR-1266-5p, hsa-miR-595, hsa-miR-605-3p, hsa-miR-4654, hsa-miR-6133, hsa-miR-525-5p, hsa-miR-429, hsa-miR-629-3p,
hsa-miR-503-5p, hsa-miR-6721-5p, hsa-miR-133b, hsa-miR-6880-5p, hsa-miR-4273, hsa-miR-6861-3p, hsa-miR-7977, hsa-miR-30a-5p, hsa-miR-583, hsa-miR-4317, hsa-miR-526a-5p, hsa-miR-6875-3p, hsa-miR-1236-3p, hsa-miR-548ar-3p, hsa-miR-660-3p, hsa-miR-6779-5p, hsa-miR-6890-3p, hsa-miR-4430, hsa-miR-483-3p, hsa-miR-4728-5p, hsa-miR-130b-5p, hsa-miR-5700, hsa-miR-520d-3p, hsa-miR-4673, hsa-miR-6848-3p,
hsa-miR-301a-5p, hsa-miR-4505, hsa-miR-1307-3p, hsa-miR-6511a-5p, hsa-miR-3689c, hsa-miR-154-3p, hsa-miR-6786-3p, hsa-miR-7108-3p, hsa-miR-522-5p, hsa-miR-4643, hsa-miR-6754-5p, hsa-miR-190a-3p, hsa-miR-1292-5p, hsa-miR-448, hsa-miR-1202, hsa-miR-497-5p, hsa-miR-30c-2-3p, hsa-miR-7856-5p, hsa-miR-1276, hsa-miR-4516, hsa-miR-6799-5p, hsa-miR-4489, hsa-miR-7852-3p, hsa-miR-6875-5p, hsa-miR-23b-3p,
hsa-miR-4433a-3p, hsa-miR-4772-5p, hsa-miR-107, hsa-miR-6769a-5p, hsa-miR-197-3p, hsa-miR-4774-3p, hsa-miR-627-3p, hsa-miR-1306-5p, hsa-miR-3609, hsa-miR-6747-3p, hsa-miR-888-5p, hsa-miR-487a-3p, hsa-miR-3120-3p, hsa-miR-924, hsa-miR-7152-5p, hsa-miR-6876-3p, hsa-miR-5681b, hsa-miR-371a-5p, hsa-miR-7854-3p, hsa-miR-4446-3p, hsa-miR-219a-1-3p, hsa-miR-4706, hsa-miR-6744-3p, hsa-miR-3175, hsa-miR-149-5p,
hsa-miR-5591-5p, hsa-miR-21-3p, hsa-miR-6857-5p, hsa-miR-4492, hsa-miR-4524a-5p, hsa-miR-302c-3p, hsa-miR-619-5p, hsa-let-7g-3p, hsa-miR-548az-5p, hsa-miR-365b-3p, hsa-miR-34b-3p, hsa-miR-6728-3p, hsa-miR-7-2-3p, hsa-miR-152-3p, hsa-miR-6085, hsa-miR-4294, hsa-miR-4755-3p, hsa-miR-3662, hsa-miR-3180, hsa-miR-105-5p, hsa-miR-7150, hsa-miR-548c-3p, hsa-miR-34a-5p, hsa-miR-3690, hsa-miR-658,
hsa-miR-4261, hsa-miR-204-5p, hsa-miR-1257, hsa-miR-4681, hsa-miR-567, hsa-miR-34c-3p, hsa-let-7e-5p, hsa-miR-3663-3p, hsa-miR-142-3p, hsa-miR-501-3p, hsa-miR-432-3p, hsa-miR-206, hsa-miR-372-3p, hsa-miR-590-3p, hsa-miR-451b, hsa-miR-6796-3p, hsa-miR-6768-5p, hsa-miR-363-5p, hsa-miR-3173-3p, hsa-miR-6742-3p, hsa-miR-4308, hsa-miR-200b-3p, hsa-miR-6513-5p, hsa-miR-6790-3p, hsa-miR-6879-3p,
hsa-miR-3187-5p, hsa-miR-6862-3p, hsa-miR-3148, hsa-miR-3190-5p, hsa-miR-6124, hsa-miR-4498, hsa-miR-6891-3p, hsa-miR-3192-5p, hsa-miR-3913-3p, hsa-miR-532-3p, hsa-miR-26a-5p, hsa-miR-6848-5p, hsa-miR-143-3p, hsa-miR-3194-5p, hsa-miR-2115-5p, hsa-miR-29b-3p, hsa-miR-185-3p, hsa-miR-4650-5p, hsa-miR-761, hsa-miR-4684-5p, hsa-miR-5011-5p, hsa-miR-4510, hsa-miR-519d-3p, hsa-miR-16-2-3p, hsa-miR-6128,
hsa-miR-4293, hsa-miR-5089-5p, hsa-miR-659-5p, hsa-miR-4694-3p, hsa-miR-6731-5p, hsa-miR-6741-3p, hsa-miR-7847-3p, hsa-miR-6764-5p, hsa-miR-4739, hsa-miR-4804-5p, hsa-miR-6825-5p, hsa-miR-3177-5p, hsa-miR-301b-5p, hsa-miR-17-5p, hsa-miR-3929, hsa-miR-6818-5p, hsa-let-7b-5p, hsa-miR-383-3p, hsa-miR-302d-3p, hsa-miR-519a-5p, hsa-miR-3196, hsa-miR-5188, hsa-miR-1910-5p, hsa-miR-1972, hsa-miR-361-5p,
hsa-miR-365a-3p, hsa-miR-6818-3p, hsa-miR-5007-5p, hsa-miR-27a-3p, hsa-miR-3937, hsa-miR-769-3p, hsa-miR-1224-5p, hsa-miR-320a-3p, hsa-miR-613, hsa-miR-5579-5p, hsa-miR-6736-3p, hsa-miR-7113-5p, hsa-miR-548az-3p, hsa-miR-1305, hsa-miR-4438, hsa-miR-654-5p, hsa-miR-892b, hsa-miR-6802-3p, hsa-miR-106a-5p, hsa-miR-6801-3p, hsa-miR-6131, hsa-miR-887-5p, hsa-miR-7156-5p, hsa-miR-518f-5p, hsa-miR-3689d,
hsa-miR-195-5p, hsa-miR-570-3p, hsa-miR-6851-5p, hsa-miR-7160-5p, hsa-miR-1304-3p, hsa-miR-922, hsa-miR-147a, hsa-miR-9-5p, hsa-miR-6749-3p, hsa-miR-4533, hsa-miR-95-5p, hsa-miR-145-3p, hsa-miR-576-5p, hsa-miR-450a-2-3p, hsa-miR-1193, hsa-miR-27b-3p, hsa-miR-211-3p, hsa-miR-4770, hsa-miR-574-5p, hsa-miR-99b-3p, hsa-miR-1297, hsa-miR-6746-3p, hsa-miR-4302, hsa-miR-184, hsa-miR-6826-3p,
hsa-miR-133a-3p, hsa-miR-1200, hsa-miR-1915-3p, hsa-miR-132-3p, hsa-miR-3612, hsa-miR-29c-3p, hsa-miR-3677-5p, hsa-miR-6816-5p, hsa-miR-3074-5p, hsa-miR-5587-5p, hsa-miR-6787-5p, hsa-miR-939-5p, hsa-miR-4722-5p, hsa-miR-378g, hsa-miR-4471, hsa-miR-4656, hsa-miR-1233-5p, hsa-miR-425-3p, hsa-miR-764
